# keratitis

Organism: Drosophila melanogaster
Source: Alliance of Genome Resources disease annotations
Evidence codes: IEA electronic annotation

A corneal disease that is characterized by inflammation of the cornea.

Associated genes (5):
- Tollo (tollo): marker via orthology, IEA based on Tlr4 (Rno)
- Tl (Toll): implicated via orthology, IEA based on TLR4 (Hsa), Tlr2 (Rno) | marker via orthology, IEA based on TLR2 (Hsa), TLR4 (Hsa), Tlr4 (Rno)
- Tehao (tehao): marker via orthology, IEA based on TLR2 (Hsa), TLR4 (Hsa), Tlr4 (Rno) | implicated via orthology, IEA based on TLR4 (Hsa), Tlr2 (Rno)
- Toll-9 (Toll-9): marker via orthology, IEA based on TLR2 (Hsa) | implicated via orthology, IEA based on Tlr2 (Rno)
- CG8197 (uncharacterized protein): implicated via orthology, IEA based on NLRP3 (Hsa)

Further genes annotated to more specific terms (8):
CG43366, Ddr, Hml, if, Pvr, smal, Spn85F, toy

Identifier: DOID:4677
Synonyms: keratitides
Parent terms: is a corneal disease
Child terms with annotated genes: herpes simplex virus keratitis (2); autosomal dominant keratitis (1); corneal neovascularization (6); corneal ulcer (1); keratoconjunctivitis (4)
